GO term: L-proline biosynthetic process
Species: Gallus gallus
Database: Gene Ontology annotations
Description: The chemical reactions and pathways resulting in the formation of L-proline, an L-enantiomer of a chiral, cyclic, nonessential alpha-amino acid found in peptide linkage in proteins.
Identifier: GO:0055129
Parent terms: is a L-proline metabolic process; is a glutamate family amino acid biosynthetic process
Aspect: biological process
Evidence codes: IBA biological aspect of ancestor; IEA electronic annotation

Genes annotated directly (3):
- PYCR1 (pyrroline-5-carboxylate reductase 1): involved in, IEA; IBA
- ALDH18A1 (aldehyde dehydrogenase 18 family member A1): involved in, IEA
- PYCR3 (pyrroline-5-carboxylate reductase 3): involved in, IEA; IBA
